af1
Homo sapiens, Enrichr library Jensen TISSUES

Set type: genes or proteins expressed in a tissue or cell type
Resource: http://tissues.jensenlab.org/

Genes (20):
AFF1, AHSP, ARAF, ARHGAP26, CCNH, CDK7, CFAP20, CIAO3, GTF2F1, JDP2, METTL17, MLLT10, MLLT6, NCOA2, NCOA3, NOL9, NPFF, PHF12, PNRC2, PRPF6
